Organism: Mus musculus
Source: Gene Ontology annotations
Aspect: biological process
Evidence codes: IDA direct assay; IMP mutant phenotype; ISO sequence orthology; ISS sequence or structural similarity; TAS traceable author statement

Genes annotated directly (12):
- Gtf2b (general transcription factor IIB): involved in, ISS; ISO
- Fcor (Foxo1 corepressor): involved in, IDA PMID:22510882
- Clock (clock circadian regulator): involved in, IDA PMID:28985504; ISO
- Abcb1b (ATP-binding cassette, sub-family B member 1B): acts upstream of or within, IDA (occurs in brain) PMID:30897286
- Ankrd11 (ankyrin repeat domain 11): acts upstream of or within, IMP PMID:25556659
- Nupr1 (nuclear protein transcription regulator 1): acts upstream of or within, IMP PMID:19723804
- Kat5 (K(lysine) acetyltransferase 5): involved in, IMP (has input Marcks) PMID:30655546
- Kat2b (K(lysine) acetyltransferase 2B): acts upstream of or within, TAS PMID:10722926 | involved in, ISO
- Ep300 (E1A binding protein p300): involved in, IDA PMID:25200183; ISO
- Abcg2 (ATP binding cassette subfamily G member 2 (Junior blood group)): acts upstream of or within, IDA (occurs in brain) PMID:30897286
- Nat10 (N-acetyltransferase 10): involved in, ISS; ISO
- Sphk1 (sphingosine kinase 1): involved in, IMP PMID:29662056

Genes annotated directly: involved in, ISO (5):
Crebbp, Ing4, Ing5, Kat6a, Naa80

Further genes annotated to more specific terms (25):
- Sirt1 (sirtuin 1)
- Nat8f1 (N-acetyltransferase 8 (GCN5-related) family member 1)
- Nat8 (N-acetyltransferase 8 (GCN5-related))
- Aanat (arylalkylamine N-acetyltransferase)
- Por (cytochrome p450 oxidoreductase)
- Naa20 (N(alpha)-acetyltransferase 20, NatB catalytic subunit)
- Smc5 (structural maintenance of chromosomes 5)
- Bag6 (BCL2-associated athanogene 6)
- Atat1 (alpha tubulin acetyltransferase 1)
- Esco1 (establishment of sister chromatid cohesion N-acetyltransferase 1)
- Kat2a (K(lysine) acetyltransferase 2A)
- Nat8f2 (N-acetyltransferase 8 (GCN5-related) family member 2)
- Dscc1 (DNA replication and sister chromatid cohesion 1)
- Kat7 (K(lysine) acetyltransferase 7)
- Nat8f4 (N-acetyltransferase 8 (GCN5-related) family member 4)
- Kif3a (kinesin family member 3A)
- Naa11 (N(alpha)-acetyltransferase 11, NatA catalytic subunit)
- Nat8f5 (N-acetyltransferase 8 (GCN5-related) family member 5)
- Slc39a13 (solute carrier family 39 (metal ion transporter), member 13)
- Naa50 (N(alpha)-acetyltransferase 50, NatE catalytic subunit)
- Esco2 (establishment of sister chromatid cohesion N-acetyltransferase 2)
- Bloc1s1 (biogenesis of lysosomal organelles complex-1, subunit 1)
- Shh (sonic hedgehog signaling molecule)
- Smo (smoothened, frizzled class receptor)
- Naa60 (N(alpha)-acetyltransferase 60, NatF catalytic subunit)

GO term: protein acetylation
The addition of an acetyl group to a protein amino acid. An acetyl group is CH3CO-, derived from acetic [ethanoic] acid.
Identifier: GO:0006473
Synonyms: protein amino acid acetylation
Parent terms: is a protein acylation
Child terms with annotated genes: N-terminal protein amino acid acetylation (9); internal protein amino acid acetylation (17); peptidyl-lysine acetylation (22); post-translational protein acetylation (3)
